GCM1 (Homo sapiens): relations recorded in curated interaction databases

GCM1 interacts with ADCY1 (BIND) [PMID 15864327]; ARHGEF5 (BIND) [PMID 15864327]; ARID1A (IntAct/BioGRID) [PMID 35140242]; ARID1B (IntAct/BioGRID) [PMID 35140242]; ARID4B (IntAct/BioGRID) [PMID 35140242]; ASNS (BIND) [PMID 15864327]; ATXN1L (IntAct/BioGRID) [PMID 35140242]; BASP1 (IntAct/BioGRID) [PMID 35140242]; BCL7B (IntAct/BioGRID) [PMID 35140242]; BCL9 (IntAct/BioGRID) [PMID 35140242]; BCOR (IntAct/BioGRID) [PMID 35140242]; BRD7 (IntAct/BioGRID) [PMID 35140242]; CAMK1 (BioGRID) [PMID 21791615]; CAV1 (BIND) [PMID 15864327]; CAV2 (BIND) [PMID 15864327]; CCL4 (IntAct) [PMID 33179750]; CCL4L1 (IntAct) [PMID 33179750]; CCL4L2 (IntAct) [PMID 33179750]; CDK14 (BIND) [PMID 15864327]; CIC (IntAct/BioGRID) [PMID 35140242]; CLDN12 (BIND) [PMID 15864327]; CNOT4 (BIND) [PMID 15864327]; CNTNAP2 (BIND) [PMID 15864327]; CREBBP (IntAct/BioGRID/HPRD) [PMID 16166624, 20855292, 35140242]; CUL1 (BioGRID) [PMID 15640526].
GCM1 interacts with DLX3 (IntAct) [PMID 28515447]; DNTTIP1 (IntAct/BioGRID) [PMID 35140242]; DPF1 (IntAct/BioGRID) [PMID 35140242]; DPF2 (IntAct/BioGRID) [PMID 35140242]; DUSP23 (BioGRID) [PMID 20855292]; ELN (BIND) [PMID 15864327]; EP300 (IntAct/BioGRID) [PMID 35140242]; EPAS1 (BIND) [PMID 15864327]; ERVW-1 (BIND) [PMID 15864327]; FBRSL1 (IntAct/BioGRID) [PMID 35140242]; FBXW2 (IntAct/BioGRID) [PMID 15640526, 23651062]; FOXP1 (IntAct/BioGRID) [PMID 35140242]; FZD1 (BIND) [PMID 15864327]; GALNT11 (BIND) [PMID 15864327]; GATA3 (IntAct) [PMID 26899996]; GCC1 (BIND) [PMID 15864327]; GSE1 (IntAct/BioGRID) [PMID 35140242]; HDAC1 (BioGRID/HPRD) [PMID 16528103]; HDAC3 (BioGRID/HPRD) [PMID 16528103]; HDAC4 (BioGRID/HPRD) [PMID 16528103]; HDAC5 (BioGRID/HPRD) [PMID 16528103]; HIPK2 (BIND) [PMID 15864327]; HIVEP1 (IntAct/BioGRID) [PMID 35140242]; HMG20A (IntAct/BioGRID) [PMID 35140242]; HMG20B (IntAct/BioGRID) [PMID 35140242].
GCM1 interacts with HOXA1 (BIND) [PMID 15864327]; HOXA10 (BIND) [PMID 15864327]; HOXA11 (BIND) [PMID 15864327]; HOXA13 (BIND) [PMID 15864327]; HOXA3 (BIND) [PMID 15864327]; HOXA5 (BIND) [PMID 15864327]; HOXA6 (BIND) [PMID 15864327]; HOXA7 (BIND) [PMID 15864327]; HOXA9 (BIND) [PMID 15864327]; HTRA4 (IntAct) [PMID 22778138, 26899996]; IL23A (IntAct) [PMID 33179750]; KDM2B (IntAct/BioGRID) [PMID 35140242]; KDM6A (IntAct/BioGRID) [PMID 35140242]; KMT2C (IntAct/BioGRID) [PMID 35140242]; KMT2D (IntAct/BioGRID) [PMID 35140242]; LONP1 (IntAct/BioGRID) [PMID 35140242]; LRRC17 (BIND) [PMID 15864327]; LSM5 (BIND) [PMID 15864327]; MDFIC (BIND) [PMID 15864327]; MDH2 (BIND) [PMID 15864327]; MET (BIND) [PMID 15864327]; METTL2B (BIND) [PMID 15864327]; MIDEAS (IntAct/BioGRID) [PMID 35140242]; MORC4 (IntAct/BioGRID) [PMID 35140242]; NCOA3 (IntAct/BioGRID) [PMID 35140242].
GCM1 interacts with NCOR1 (IntAct/BioGRID) [PMID 35140242]; NCOR2 (IntAct/BioGRID) [PMID 35140242]; NFIA (IntAct/BioGRID) [PMID 35140242]; NPY (BIND) [PMID 15864327]; PABPC1L (IntAct/BioGRID) [PMID 35140242]; PAGR1 (IntAct/BioGRID) [PMID 35140242]; PAX5 (BioGRID) [PMID 35140242]; PAXIP1 (IntAct/BioGRID) [PMID 35140242]; PCGF1 (IntAct/BioGRID) [PMID 35140242]; PCLO (BIND) [PMID 15864327]; PEG10 (BIND) [PMID 15864327]; PGF (IntAct) [PMID 22778138]; PKD1L1 (BIND) [PMID 15864327]; PMS2 (BIND) [PMID 15864327]; POT1 (BIND) [PMID 15864327]; PPIA (BIND) [PMID 15864327]; PRR12 (IntAct/BioGRID) [PMID 35140242]; PRRC2B (IntAct/BioGRID) [PMID 35140242]; RCOR3 (IntAct/BioGRID) [PMID 35140242]; SCIN (BIND) [PMID 15864327]; SENP1 (BioGRID) [PMID 21791615]; SERPINE1 (BIND) [PMID 15864327]; SKP1 (BioGRID) [PMID 15640526]; SMARCA2 (IntAct/BioGRID) [PMID 35140242]; SMARCC1 (IntAct/BioGRID) [PMID 35140242].
GCM1 interacts with SMARCC2 (IntAct/BioGRID) [PMID 35140242]; SMARCD1 (IntAct/BioGRID) [PMID 35140242]; SMARCD2 (IntAct/BioGRID) [PMID 35140242]; SS18 (IntAct/BioGRID) [PMID 35140242]; SSX2 (BioGRID) [PMID 35140242]; SSX2B (BioGRID) [PMID 35140242]; ST7 (BIND) [PMID 15864327]; STEAP2 (BIND) [PMID 15864327]; STYXL1 (BIND) [PMID 15864327]; TBL1X (IntAct/BioGRID) [PMID 35140242]; TBXAS1 (BIND) [PMID 15864327]; TCF7L2 (IntAct/BioGRID) [PMID 35140242]; TES (BIND) [PMID 15864327]; TET2 (IntAct/BioGRID) [PMID 35140242]; TLE1 (IntAct/BioGRID) [PMID 35140242]; TLE3 (IntAct/BioGRID) [PMID 35140242]; TRRAP (BIND) [PMID 15864327]; UBE2I (BioGRID) [PMID 17646165]; VGF (BIND) [PMID 15864327]; XCL2 (IntAct) [PMID 33179750]; YTHDF1 (IntAct/BioGRID) [PMID 35140242]; ZNF260 (IntAct/BioGRID) [PMID 35140242]; ZNF503 (IntAct/BioGRID) [PMID 35140242]; ZNF536 (IntAct/BioGRID) [PMID 35140242]; ZNF609 (IntAct/BioGRID) [PMID 35140242].
GCM1 interacts with ZSCAN21 (IntAct/BioGRID) [PMID 35140242].